Organism: Homo sapiens
Source: Probes & Drugs

Targets (4):
- ADORA1 (adenosine A1 receptor): agonist; biochemical pActivity 4.32; cellular pActivity 6.77
- ADORA2A (adenosine A2a receptor): agonist; biochemical pActivity 6.57; cellular pActivity 6.83; drug target
- ADORA2B (adenosine A2b receptor): biochemical pActivity 9.59
- ADORA3 (adenosine A3 receptor): agonist; biochemical pActivity 6.04; cellular pActivity 7.28

Compound: BINODENOSON
